Set: histone H3 acetyltransferase activity
Species: Homo sapiens
Database: Harmonizome dataset GO Molecular Function Annotations 2023
Description: Catalysis of the reaction: acetyl-CoA + histone H3 = CoA + acetyl-histone H3. (Gene Ontology, GO_0010484)
Link: http://amigo.geneontology.org/amigo/term/GO:0010484
Set type: molecular function
Association: gene-molecular function associations from curated gene annotations
Measurement: association by literature curation

Genes (14):
BRCA2, BRD1, BRPF3, EP300, ING4, JADE1, JADE2, KAT2A, KAT2B, KAT6A, KAT6B, KAT7, MCM3AP, MEAF6
